GO term: regulation of endocytosis
Species: Gallus gallus
Database: Gene Ontology annotations
Description: Any process that modulates the frequency, rate or extent of endocytosis.
Identifier: GO:0030100
Parent terms: is a regulation of transport; is a regulation of cellular component organization
Regulates: regulates endocytosis
Child terms with annotated genes: negative regulation of endocytosis (26); positive regulation of endocytosis (55); regulation of receptor-mediated endocytosis (51); regulation of pinocytosis (7); regulation of phagocytosis (36); regulation of synaptic vesicle endocytosis (7); regulation of caveolin-mediated endocytosis (3)
Aspect: biological process
Evidence codes: IBA biological aspect of ancestor; IEA electronic annotation; ISS sequence or structural similarity

Genes annotated directly (5):
- STON1 (stonin 1): involved in, IEA; IBA
- STON2 (stonin 2): involved in, IEA; IBA
- PTPN1 (protein tyrosine phosphatase non-receptor type 1): involved in, IEA; ISS
- OPHN1 (oligophrenin 1): involved in, IBA; IEA
- RUFY1 (RUN and FYVE domain containing 1): involved in, IBA; IEA

Genes annotated directly: involved in, IBA (5):
PACSIN1 PACSIN2 PACSIN3 RAB14 SPHK1

Genes annotated directly: involved in, IEA (6):
- SYT7 (synaptotagmin VII)
- SYT4 (synaptotagmin 4)
- SGSM3 (small G protein signaling modulator 3)
- BIN1 (bridging integrator 1)
- HIP1R (huntingtin interacting protein 1 related)
- PICALM (phosphatidylinositol binding clathrin assembly protein)

Further genes annotated to more specific terms (106):
MERTK, GAS6, SFRP4, PLSCR1, NCKAP1L, SRC, SYT11, ANKRD13A, APPL2, LYAR, STAP1, SUSD4, PPT1, CD63, CBL, VAC14, PICK1, OSGIN1, TULP1, SMAP1, B2M, DRD4, DAB2, CDC42, DGKD,
TUB, PPP3R1, CALR, NR1H3, UNC119, DLL1, TREM2, SYT17, CCDC32, FMR1, ANKRD13D, IL2RB, CBLL1, STAT3, CLU, LOC107051449, TOR1A, MBL2, FGR, LDLRAP1, AAK1, RABEP1, NOC4L, TBC1D5, ABCA13,
NCDN, HIP1, ANKFY1, CYBA, RUBCN, COLEC11, LRP1, ITGB3, COLEC10, LRRK2, IQSEC3, EGF, LOC107049895, LGALS3, DOCK2, RAB31, RACK1, PTPRC, SYK, ITGAV, NEU3, WDR54, USH1G, GRASP, ADIPOQ,
HCK, RAC1, PARK2, NRG1, EPHA3, PCSK9, TGM2, PARK7, SDCBP, IQSEC1, LRSAM1, ANO6, LMAN2, CAV1, ANKRD13B, INSR, RAB21, SNX33, RSPO1, PROM2, GREM1, APOA1, ATAD1, LRPAP1, BICD1,
AHSG, CD47, IL15, A0A8V0X8L8, BMP2K, SMPD1
